# deoxyhypusine synthase activity

Organism: Drosophila melanogaster
Source: Gene Ontology annotations
Aspect: molecular function
Evidence codes: IBA biological aspect of ancestor; IEA electronic annotation; IMP mutant phenotype

Catalysis of the reaction: [eIF5A-precursor]-lysine + spermidine = [eIF5A-precursor]-deoxyhypusine + propane-1,3-diamine. Four sub-reactions have been identified,in which the intermediates remain tightly associated with the enzyme: spermidine + NAD+ = dehydrospermidine + NADH; dehydrospermidine + [enzyme]-lysine = N-(4-aminobutylidene)-[enzyme]-lysine + propane-1,3-diamine; N-(4-aminobutylidene)-[enzyme]-lysine + [eIF5A-precursor]-lysine = N-(4-aminobutylidene)-[eIF5A-precursor]-lysine + [enzyme]-lysine; N-(4-aminobutylidene)-[eIF5A-precursor]-lysine + NADH + H+ = [eIF5A-precursor]-deoxyhypusine + NAD+.

Genes annotated directly (1):
- Dhps (Deoxyhypusine synthase): enables, IMP PMID:33852845; IEA; IBA

Identifier: GO:0034038
Parent terms: is a transferase activity, transferring alkyl or aryl (other than methyl) groups
